Organism: Mus musculus
Source: miEAA, NPInter mature

microRNAs (4):
- mmu-miR-29c-3p
- mmu-miR-339-3p
- mmu-miR-29a-3p
- mmu-miR-29b-3p

microRNA set: Thra
